microRNA set: respiratory chain complex IV (GO:0045277)
Species: Rattus norvegicus
Database: miEAA, GO Annotations indirect mature

microRNAs (2):
rno-miR-181c-5p, rno-miR-101b-3p
